Organism: Homo sapiens
Source: ChEA3 tissue library, lymphatic
Content: genes co-expressed with the factor in samples of this tissue

Co-expressed genes (300):
FAM209A, EPS15L1, EPHA10, DASS-397D15.4, AK4P3, BCRP4, RP11-119H12.4, IGHV4-34, IGLVVI-22-1, OR7E22P, IL5RA, CTB-134H23.3, RP4-701O16.5, ASH2LP1, ALOX5, DMRTC1B, IGLV3-19, RGS2, ZNF844, RP11-78F17.3, ZNF595, SMIM14, RP11-15G8.1, KLF6, PIP4P1,
CLCN3P1, IGLVI-56, OTUD1, IGLV10-67, RP11-793I11.1, KCNJ14, NDUFAF5, CTD-2651B20.5, KLHL33, ZNF669, DMBT1L1, CTD-2547E10.5, YBX2, RP11-517P14.7, TENT5C, AC018755.16, RPL21P122, CH17-232I21.1, RP5-994D16.11, IFT57, RP11-1348G14.1, DZANK1, FOXH1, ZNF300, ASZ1,
EIF2S3B, SUMO1P1, AFG1L, HSPA1L, SLC35E2A, CA14, RHOH, ZNF321P, LINC03043, RP11-421K23.1, NEK5, RP11-1134I14.6, PPP1R42, STMND1, GRAMD4P3, RP11-404K5.1, DNAAF6, RP11-210K20.6, PRAMENP, GAPDHP68, ZNF665, JMJD7, RPS10P3, RP11-561C5.7, KBTBD6,
GGTLC2, NRL, IGKV2OR2-10, CCDC38, IHO1, CTD-2207O23.3, NPBWR2, CUX2P1, FBXW4P1, MTRF1, SH2D3A, RP11-368J21.4, GSG1, DMRTC1, IGLV11-55, AC004386.4, AC083899.1, MORC3, FCRL2, OR52N3P, ZNF577, SLC25A41, KRT42P, GPHA2, DRC3,
PHOSPHO2, TMPRSS12, RP11-791G16.2, LRRC37A15P, OR13A1, OARD1, BLOC1S3, TRIML2, CHRNA7, RBM18, CTB-52I2.4, CPAP, PMS2P11, NRADDP, ADGRD2, ZIM3, HUNK, CTD-3093B17.2, CTD-2192J16.24, PDE4B, ZNF843, LY9, RP5-994D16.12, ZNF473, RP11-435F17.1,
AP3B2, SWSAP1, RNF39, RPS11P6, RNF214, RP11-1252D15.1, MBOAT4, RP11-680E19.1, WNT3, PDCL3P5, HMG20A, DOP1B, DDX10P2, ZNF564, RP11-231C18.3, MTSS1, RP11-428G5.4, SPMIP4, MAGED4, PABPC1P10, ARMC3, RP11-314A15.2, CTC-503J8.2, CNN3P1, ATP1A4,
LRRC4, FAM27E3, MTCO1P25, ZNF827, RP3-514P16.1, RP1-303A1.1, ZSCAN12, CTB-134H23.2, PLEKHA2, HNRNPA1P12, LL22NC03-23C6.12, SV2C, CIMAP1A, PTGES3P3, TRAF6P1, AC019070.1, JAZF1, B3GAT1, RP11-510I21.1, RPS7P14, RNF5P1, SLC25A6P6, OSER1, UBE2L5, RP5-935K16.2,
U91328.2, ZNF736P8Y, AP000721.4, ZIK1, RP11-51L5.7, ZNF101P2, RP11-215G15.4, XXBAC-B562F10.12, AC020983.5, GPR173, TAS2R64P, IGLVI-68, AMIGO3, RUBCNL, IGHV3OR16-12, CDNF, HSP90AA4P, IGHVII-20-3, RP11-729L2.2, CYP2W1, AC012066.1, RP11-535M15.2, AC007041.2, FLJ42102, NCAPD2P1,
CXorf58, RP5-831C21.1, IGHV3-52, ERV3-1, RP4-791C19.1, GOLGA8S, CD79A, ZNF483, TAGAP, PIPSL, NSG1, ALKBH4, CCDC81, GZF1, CH507-42P11.1, TEFM, CFAP74, AC016716.1, KIAA1958, POM121L1P, PPP1R15A, USP6NL, CHRNE, MFHAS1, TAFA2,
CATSPERH, ZNF551, GTF2IRD2, EFCAB10, FXYD7, RP11-347H15.2, XYLT1, VCPKMT, RP1-232L22__B.1, RP11-91K8.4, RCE1, GPATCH1, CRX, MSNP1, RP11-466F5.9, PDE11A, RP11-134E15.2, ATXN7L2, NBPF17P, PSD2, RP11-77K12.1, LURAP1, YPEL5, ZNF280B, ZFYVE9P2,
IGHV7-34-1, OR52N4, WDR64, LRRC3, ZNF556, MUC20P1, SCAMP5, AC087350.1, TRAF4, RP11-188C12.2, CTD-2369P2.12, REDIC1, WARS1P1, RPL12P8, MTCO3P22, SUMO2P19, MYCBPAP, RP11-340I6.6, THUMPD2, COMMD9, GRK4, SLC37A1, ARSG, VENTXP4, CYB5R4,
OR7E154P, AC008268.2, JPH4, CRYM, WNT16, UFSP1, CD300LB, NUAK2, OR1H1P, INPP5E, CHGB, ICOSLG, BNIP3P11, AK4P4, C1orf56, LIAS, BNIP3P15, RPL23AP82, HSFX1, METTL4, TMCC3, RALGPS2, THAP6, GPR18, C4orf33

Transcription factor: ZNF487 (zinc finger protein 487)
